# microlipophagy

Organism: Aspergillus nidulans FGSC A4
Source: Gene Ontology annotations
Aspect: biological process
Evidence codes: IEA electronic annotation

Degradation of a lipid droplet by microautophagy.

Genes annotated directly (1):
- npc2: involved in, IEA

Identifier: GO:0140504
Synonyms: lipid droplet autophagy
Parent terms: is a microautophagy
